mitochondrial tRNA methylation (GO:0070901)
Mus musculus, miEAA, GO Annotations indirect mature

microRNAs (1):
mmu-miR-17-5p
